# autosomal recessive intellectual developmental disorder 66

Organism: Homo sapiens
Source: Alliance of Genome Resources disease annotations
Evidence codes: IAGP association of genotype and phenotype

An autosomal recessive intellectual developmental disorder that is characterized by delayed speech development, neuropsychiatric symptoms, and relatively normal life span and that has material basis in homozygous mutation in the C12ORF4 gene on chromosome 12p13.

Associated genes (1):
- FERRY3 (FERRY endosomal RAB5 effector complex subunit 3): implicated, IAGP

Identifier: DOID:0081227
Synonyms: INTELLECTUAL DISABILITY, AUTOSOMAL RECESSIVE 66; mental retardation, autosomal recessive 66; MRT66
Parent terms: is a autosomal recessive intellectual developmental disorder
